Antimicrobial Humoral Response (GO:0019730)
Homo sapiens, Enrichr library GO Biological Process 2026

Set type: genes annotated to a Gene Ontology biological process
Resource: http://www.geneontology.org/

Genes (158):
DEFA3, REG3G, CCL28, AZU1, RNASE3, RPS19, WFDC13, LEAP2, H2BC5, KNG1, CCL16, CCL19, CCL8, STATH, SLC11A1, CCL18, S100A9, DEFB1, CXCL10, SPRR2A, CCL22, F2, DEFA5, H2BC12, TOR2A,
IL36RN, H2BC12L, LYZ, VIP, PLA2G1B, DEFB130A, CXCL5, PF4V1, REG1B, CXCL1, CCL27, CXCL6, DEFA4, PPBP, BPIFA1, CCL2, RPL30, DEFB103A, WFDC11, HMGN2, CXCL14, CXCL8, DEFB4A, CCL26, CCL15,
CCL3, SEMG1, CXCL11, GNLY, CCL14, RARRES2, DEFA1, CCL11, PRTN3, H2BC9, H2BC17, XCL1, JCHAIN, H2BC21, CTSG, NPY, DCD, DEFB118, RNASE4, KRT6A, CCL20, HRG, CXCL12, DMBT1, CCL17,
PGLYRP1, POMC, F2RL1, CCL4, CXCL3, SPAG11B, MUC7, WFDC3, GAPDH, PLA2G6, NTS, DEFB127, WFDC2, CXCL9, RNASE6, CCL1, CST9L, TSLP, HAMP, RPL39, CCL25, CCL13, DEFB126, CXCL13, HTN1,
PRSS2, WFDC10B, B2M, REG3A, CX3CL1, COLEC11, REG1A, HLA-A, H2BC18, HTN3, DEFA6, APP, WFDC12, DEFB131A, PGLYRP3, CALCA, PGLYRP4, TAC1, S100A12, WFDC10A, FAM3A, CCL4L1, H2BC3, WFDC5, PF4,
ANG, BPI, PI3, H2BC13, S100A7, LTF, CCL7, H2BC14, CCL24, SEMG2, H2BC26, WFDC9, ADM, CAMP, XCL2, CCL3L1, CCL5, H2BC10, CCL21, PRSS3, TF, RNASE7, LGALS3, HLA-E, FAU,
NPPB, SLPI, CST9, GALP, H2BC15, CCL23, H2BC11, CXCL2
